Organism: Pseudomonas aeruginosa PAO1
Source: iModulonDB, dataset precise364
Method: independent component analysis of an RNA expression compendium
Expression variance explained: 0.23%

Member genes:
- ptxS (PA2259): transcriptional regulator PtxS [Transcription]
- PA2260: hypothetical protein [Carbohydrate transport and metabolism]
- PA2261: 2-ketogluconate kinase [Carbohydrate transport and metabolism]
- PA2262: 2-ketogluconate transporter [Carbohydrate transport and metabolism]
- PA2263: 2-hydroxyacid dehydrogenase [Energy production and conversion]
- PA2266: cytochrome C [Energy production and conversion]
- PA2321: gluconokinase [Carbohydrate transport and metabolism]

iModulon: PtxS iModulon
Regulator: GntR or PtxS
Function: 2-ketogluconate metabolism
Category: Carbon Source Utilization
Overlap with the known regulon: precision 100%, recall 64%
